Abnormal Circadian Temperature Homeostasis MP:0011020
Mus musculus, Enrichr library MGI Mammalian Phenotype Level 4 2024

Set type: genes associated with a phenotype
Resource: http://www.informatics.jax.org/

Genes (15):
Acot13 Bsx Clock Hcrt Hrh3 Idua Lepr Mchr1 Nox3 Nr1d1 Oma1 Per2 Pou4f3 Pparg Prokr2
